Organism: Mus musculus
Source: Gene Ontology annotations
Aspect: biological process
Evidence codes: IEA electronic annotation; IMP mutant phenotype; ISO sequence orthology

Genes annotated directly (2):
- Atp13a2 (ATPase type 13A2): involved in, IMP PMID:24334770; IEA; ISO
- Mfsd8 (major facilitator superfamily domain containing 8): acts upstream of or within, IMP PMID:29514215

Further genes annotated to more specific terms (8):
Laptm4b Laptm5 Ldlr Lrp1 Marchf2 Mgat3 Usp8 Vps35

GO term: regulation of lysosomal protein catabolic process
Any process that modulates the frequency, rate or extent of lysosomal protein catabolic process.
Identifier: GO:1905165
Synonyms: regulation of cellular protein breakdown in lysosome; regulation of cellular protein catabolic process in lysosome; regulation of cellular protein catabolism in lysosome; regulation of cellular protein degradation in lysosome; regulation of lysosomal protein catabolism; regulation of lysosomal protein degradation
Parent terms: is a regulation of protein catabolic process in the vacuole
Regulates: regulates lysosomal protein catabolic process
Child terms with annotated genes: negative regulation of lysosomal protein catabolic process (4); positive regulation of lysosomal protein catabolic process (4)
